Inactivation of GSK3 by Akt causes accumulation of beta-catenin in alveolar macrophages
Homo sapiens, Enrichr library BioPlanet 2019

Set type: genes taking part in a curated pathway
Resource: https://tripod.nih.gov/bioplanet/

Genes (30):
- FZD1 (frizzled class receptor 1)
- CTNNB1 (catenin beta 1)
- PPP2R5D (protein phosphatase 2 regulatory subunit B'delta)
- FRAT1 (FRAT regulator of Wnt signaling pathway 1)
- PROC (protein C, inactivator of coagulation factors Va and VIIIa)
- AXIN1 (axin 1)
- PDPK1 (3-phosphoinositide dependent protein kinase 1)
- WNT1 (Wnt family member 1)
- LEF1 (lymphoid enhancer binding factor 1)
- CCND1 (cyclin D1)
- GJA1 (gap junction protein alpha 1)
- NFKB1 (nuclear factor kappa B subunit 1)
- LBP (lipopolysaccharide binding protein)
- KREMEN2 (kringle containing transmembrane protein 2)
- MYD88 (MYD88 innate immune signal transduction adaptor)
- AKT1 (AKT serine/threonine kinase 1)
- APC (APC regulator of Wnt signaling pathway)
- DKK1 (dickkopf Wnt signaling pathway inhibitor 1)
- CSNK2A1 (casein kinase 2 alpha 1)
- RELA (RELA proto-oncogene, NF-kB subunit)
- BTRC (beta-transducin repeat containing E3 ubiquitin protein ligase)
- PIK3CA (phosphatidylinositol-4,5-bisphosphate 3-kinase catalytic subunit alpha)
- LRP6 (LDL receptor related protein 6)
- GSK3B (glycogen synthase kinase 3 beta)
- PPP2CA (protein phosphatase 2 catalytic subunit alpha)
- DKK2 (dickkopf Wnt signaling pathway inhibitor 2)
- EIF2AK2 (eukaryotic translation initiation factor 2 alpha kinase 2)
- WIF1 (Wnt inhibitory factor 1)
- PIK3R1 (phosphoinositide-3-kinase regulatory subunit 1)
- DVL1 (dishevelled segment polarity protein 1)
